Organism: Homo sapiens
Source: Human Phenotype Ontology gene annotations

Genes with this phenotype in their diseases (4):
- MYOC (myocilin): Congenital glaucoma (ORPHA:98976, frequent)
- TEK (TEK receptor tyrosine kinase): Congenital glaucoma (ORPHA:98976, frequent)
- CYP1B1 (cytochrome P450 family 1 subfamily B member 1): Congenital glaucoma (ORPHA:98976, frequent)
- LTBP2 (latent transforming growth factor beta binding protein 2): Congenital glaucoma (ORPHA:98976, frequent)

Phenotype: Reduced anterior scleral thickness
A reduction in the height of the anterior portion of the sclera.
Identifier: HP:0025751
Parent terms: is a Abnormal scleral thickness
